Organism: Mus musculus
Source: Alliance of Genome Resources curated wild-type expression
Aspect: anatomical structure

Genes expressed here (1):
- Col5a3 (collagen, type V, alpha 3): (TS24, immunohistochemistry) PMID:15908193; (TS24, RNA in situ) PMID:15908193

Structure: Wharton's jelly
Identifier: EMAPA:35925
Parent terms: part of umbilical cord
